Gene set: Lichen planus follicularis
Species: Homo sapiens
Database: Enrichr library Rare Diseases AutoRIF Gene Lists
Set type: genes associated with a disease
Resource: https://amp.pharm.mssm.edu/geneshot/

Genes (17):
- AGA (aspartylglucosaminidase)
- AIDA (axin interactor, dorsalization associated)
- CD1A (CD1a molecule)
- CD200 (CD200 molecule)
- CLPP (caseinolytic mitochondrial matrix peptidase proteolytic subunit)
- CXCL9 (C-X-C motif chemokine ligand 9)
- CXCR3 (C-X-C motif chemokine receptor 3)
- DR1 (down-regulator of transcription 1)
- FES (FES proto-oncogene, tyrosine kinase)
- HLA-DQB1 (major histocompatibility complex, class II, DQ beta 1)
- HLA-DRB1 (major histocompatibility complex, class II, DR beta 1)
- ITCH (itchy E3 ubiquitin protein ligase)
- LPP (LIM domain containing preferred translocation partner in lipoma)
- MX1 (MX dynamin like GTPase 1)
- PDC (phosducin)
- PHLDA1 (pleckstrin homology like domain family A member 1)
- TGFB1 (transforming growth factor beta 1)
